spindle midzone assembly (GO:0051255)
Homo sapiens, miEAA, GO Annotations indirect mature

microRNAs (35):
- hsa-miR-1193
- hsa-miR-1228-3p
- hsa-miR-1281
- hsa-miR-1304-3p
- hsa-miR-1343-3p
- hsa-miR-2116-3p
- hsa-miR-2276-3p
- hsa-miR-2392
- hsa-miR-23a-5p
- hsa-miR-23b-5p
- hsa-miR-24-3p
- hsa-miR-3152-3p
- hsa-miR-335-5p
- hsa-miR-377-3p
- hsa-miR-4284
- hsa-miR-4485-5p
- hsa-miR-4662a-5p
- hsa-miR-4676-5p
- hsa-miR-4713-5p
- hsa-miR-575
- hsa-miR-640
- hsa-miR-660-3p
- hsa-miR-6742-3p
- hsa-miR-6783-3p
- hsa-miR-6791-3p
- hsa-miR-6829-3p
- hsa-miR-6843-3p
- hsa-miR-6848-3p
- hsa-miR-6852-5p
- hsa-miR-6858-3p
- hsa-miR-6890-3p
- hsa-miR-8057
- hsa-miR-8070
- hsa-miR-892a
- hsa-miR-939-3p
